central precocious puberty 1
Homo sapiens, GenCC gene-disease validity submissions

Identifier: MONDO:0008302

Genes (1):
- KISS1R (KISS1 receptor): limited (autosomal dominant, Ambry Genetics)
